GO term: hydrolase activity, acting on acid anhydrides, in phosphorus-containing anhydrides
Species: Xenopus tropicalis
Database: Gene Ontology annotations
Description: Catalysis of the hydrolysis of any acid anhydride which contains phosphorus.
Identifier: GO:0016818
Parent terms: is a hydrolase activity, acting on acid anhydrides
Child terms with annotated genes: pyrophosphatase activity (590)
Aspect: molecular function
Further genes annotated only to more specific terms: 588
Evidence codes: IEA electronic annotation

Genes annotated directly: enables, IEA (9):
brip1, hltf, nudt19, dhx29, ddx11, nudt7, rtel1, ercc2, blm
